GO term: mitral valve development
Species: Mus musculus
Database: Gene Ontology annotations
Description: The progression of the mitral valve over time, from its formation to the mature structure.
Identifier: GO:0003174
Parent terms: is a atrioventricular valve development
Child terms with annotated genes: mitral valve morphogenesis (15)
Aspect: biological process
Evidence codes: IEA electronic annotation; IGI genetic interaction; ISO sequence orthology

Genes annotated directly (3):
- Dchs1 (dachsous cadherin related 1): acts upstream of or within, IGI with Lix1l PMID:35200715
- Gja5 (gap junction protein, alpha 5): involved in, IEA; ISO
- Lix1l (Lix1-like): acts upstream of or within, IGI with Dchs1 PMID:35200715

Further genes annotated to more specific terms (14):
- Naglu (alpha-N-acetylglucosaminidase (Sanfilippo disease IIIB))
- Smad6 (SMAD family member 6)
- Efna1 (ephrin A1)
- Zfpm1 (zinc finger protein, multitype 1)
- Adamts19 (ADAM metallopeptidase with thrombospondin type 1 motif 19)
- Bmpr1a (bone morphogenetic protein receptor, type 1A)
- Gata4 (GATA binding protein 4)
- Twist1 (twist basic helix-loop-helix transcription factor 1)
- Acvr1 (activin A receptor, type 1)
- Notch1 (notch 1)
- Axin2 (axin 2)
- Sox4 (SRY (sex determining region Y)-box 4)
- Zfpm2 (zinc finger protein, multitype 2)
- Bmpr2 (bone morphogenetic protein receptor type 2)
